salivary gland morphogenesis
Bos taurus, Gene Ontology annotations

The process in which the anatomical structures of the salivary gland are generated and organized.

Identifier: GO:0007435
Parent terms: is a gland morphogenesis; part of salivary gland development
Child terms with annotated genes: epithelial cell proliferation involved in salivary gland morphogenesis (1)
Aspect: biological process
Evidence codes: IEA electronic annotation; ISS sequence or structural similarity

Genes annotated directly (2):
- TGFB1 (transforming growth factor beta 1): involved in, IEA; ISS
- TGFB2 (transforming growth factor beta 2): involved in, ISS

Further genes annotated to more specific terms (1):
NKX3-1
